calcium-ion regulated exocytosis
Canis lupus familiaris, Gene Ontology annotations

The release of intracellular molecules (e.g. hormones, matrix proteins) contained within a membrane-bounded vesicle by fusion of the vesicle with the plasma membrane of a cell, induced by a rise in cytosolic calcium-ion levels.

Identifier: GO:0017156
Synonyms: calcium ion-dependent exocytosis
Parent terms: is a regulated exocytosis
Child terms with annotated genes: calcium ion-regulated exocytosis of neurotransmitter (20); cortical granule exocytosis (1); acrosomal vesicle exocytosis (5); dense core granule exocytosis (7); calcium ion regulated lysosome exocytosis (3)
Aspect: biological process
Evidence codes: IBA biological aspect of ancestor; IEA electronic annotation

Genes annotated directly (1):
- SDF4 (stromal cell derived factor 4): involved in, IBA; IEA

Genes annotated directly: involved in, IEA (18):
- SYT10 (synaptotagmin 10)
- SYT3 (synaptotagmin 3)
- CLEC19A (C-type lectin domain containing 19A)
- SYT1 (synaptotagmin 1)
- TSPAN18 (tetraspanin 18)
- SYT13 (synaptotagmin 13)
- SYT2 (synaptotagmin 2)
- LOC489080
- SYT6 (synaptotagmin 6)
- SYT5 (synaptotagmin 5)
- SYN2 (synapsin II)
- SYT12 (synaptotagmin 12)
- RAB3A (RAB3A, member RAS oncogene family)
- SYT7 (synaptotagmin 7)
- A0A8I3N425
- SYT4 (synaptotagmin 4)
- SYT8 (synaptotagmin 8)
- SYT11 (synaptotagmin 11)

Further genes annotated to more specific terms (17):
- RIMS1 (regulating synaptic membrane exocytosis 1)
- MYH9 (myosin heavy chain 9)
- STXBP3 (syntaxin binding protein 3)
- UNC13B (unc-13 homolog B)
- ARL8B (ADP ribosylation factor like GTPase 8B)
- UNC13C (unc-13 homolog C)
- STXBP2 (syntaxin binding protein 2)
- CADPS2 (calcium dependent secretion activator 2)
- RIMS4 (regulating synaptic membrane exocytosis 4)
- UNC13A (unc-13 homolog A)
- CADPS (calcium dependent secretion activator)
- DOC2B (double C2 domain beta)
- ZP4 (zona pellucida glycoprotein 4)
- RIMS2 (regulating synaptic membrane exocytosis 2)
- RIMS3 (regulating synaptic membrane exocytosis 3)
- EQTN (equatorin)
- STX1B (syntaxin 1B)
